Relations of Saccharomyces cerevisiae PAM16 in curated interaction databases, through Pathway Commons

PAM16 interacts with CCR4 (BioGRID) [PMID 29158339]; COX4 (BioGRID) [PMID 23864706]; NAB2 (BioGRID) [PMID 19840948]; SLF1 (BioGRID) [PMID 22271760].